# muscle atrophy model

Organism: Homo sapiens
Source: Enrichr library Enrichr Users Contributed Lists 2020
Set type: gene lists contributed by users
Resource: https://maayanlab.cloud/Enrichr

Genes (223):
CCDC85C, MLLT11, GDF11, TNMD, KATNAL2, SAP30, RUNX1, SMOX, MICAL2, SNN, HSPA1B, KCP, EFCAB6, CCL8, CTH, NREP, CXCL14, MYLK2, PLA1A, DOK5, ARC, KCNH2, MUSK, AIMP2, CTXN3,
MSTN, UCP3, UBE2T, G0S2, INHA, DIO2, EDA2R, SLC15A5, KCNG4, SMOC2, NAB2, ATF3, LRRC55, KLHL33, COL6A2, MS4A7, MYOZ2, CRISPLD2, PFKFB1, RET, ACSL3, VIPR1, NPR3, LRRN4CL, FLRT1,
CDKN1A, COL1A1, CHAC1, DDIT4L, SNAI3, PXDN, GCK, EFEMP1, IRF5, GPR137C, MYOG, RHBDL3, SLC2A14, CCL13, GALNT7, PIM1, SLC30A2, KCNQ5, HTRA1, HS6ST2, METRN, ALB, FBN1, PCK1, OSBPL3,
COL3A1, SH3RF2, MYH7, EXPH5, OSTN, NECAB1, PRKG1, FASN, ODC1, PDLIM3, SBK2, TRAF3IP2, TMEM100, ADAMTS8, FAM120B, TSPAN8, EGR1, PLAGL2, BEX2, CD248, PPP1R3C, APOB, RGS2, GDNF, NRXN2,
ATP13A5, DACH2, LRRC74B, ARPP21, COL15A1, GOLGA7B, FN1, AGT, FAT3, SLC45A3, CYP2E1, IL33, PPP1R27, SLC6A9, HDAC4, FBP2, PGPEP1L, PPP1R3B, LRTM2, DPP4, DDIT4, ENOX2, TNNT2, LSAMP, KERA,
MARVELD2, LRRN3, SLN, CIMAP1D, ENHO, ASIC1, SLC8A3, BEX1, CPNE2, XIRP1, ISLR2, ITGA7, ABCC8, ADIPOQ, INMT, IGFN1, DLL1, USH1G, MYH3, ZSCAN18, LMOD2, NOSTRIN, CUZD1, CBFB, ILDR1,
ATP1A4, RNF128, ZDBF2, UBAP1L, RIIAD1, CSRP3, LYPD6, TNFAIP2, CDH4, CFD, CPT1A, KCNF1, HSPB1, RASD1, SLC2A3, TRAF2, HSD11B1, RSPO2, NNAT, ACHE, KCNC1, GADD45B, SH2D4A, THBS4, COL6A6,
HSPB7, HFE, TSPAN6, TEC, NXN, KCNN2, EGLN3, ARNT2, S100A4, SLC22A3, CGREF1, DYNLL1, SLC16A10, IL4I1, ADAMTS20, BTC, IL15, SCX, AEBP1, TRIOBP, ADCY2, MYOM3, GRK4, OTUD1, SSC5D,
CILP, RPS6KA2, LUM, MAP1B, SMARCA1, MC5R, TIAM2, FNDC1, NR4A1, TTC9, CCL11, ANKRD2, FZD10, CACNA2D4, STC2, SNTB1, MSS51, MYL2, CHRNA9, BARX2, EMID1, CTSK, TNFRSF12A
